Organism: Drosophila melanogaster
Source: FlyBase phenotype annotations (phenotypic class, or the anatomical structure affected)

Genes whose perturbation gives this phenotype (1):
- l(2)gl (lethal (2) giant larvae): l(2)gl<4> (somatic clone) PMID:20374622

Further genes annotated to more specific terms (13):
- qua (quail)
- capu (cappuccino)
- Pxt (Peroxinectin-like)
- Stat92E (Signal-transducer and activator of transcription protein at 92E)
- toc (toucan)
- fng (fringe)
- otu (ovarian tumor)
- shu (shutdown)
- hop (hopscotch)
- qui (quit)
- Cortactin (cortactin)
- N (Notch)
- Elp6 (Elongator complex protein 6)

Phenotype: nurse cell associated follicular epithelium
A squamous epithelium which covers the nurse cells from the start of stage 9 of oogenesis.
Identifier: FBbt:00007031
Parent terms: is a squamous epithelium; is a female-specific anatomical entity; part of egg chamber
Child terms with annotated genes: stretch follicle cell (13)
